Gene list: TEAD4-22529382-TROPHECTODERM-MOUSE
Species: Mus musculus (genes given as human orthologs)
Database: Harmonizome dataset ChEA Transcription Factor Binding Site Profiles
Study: PMID:22529382
Set type: transcription factor binding site profile
Association: gene-transcription factor binding site profile associations from low-throughput or high-throughput transcription factor functional studies
Measurement: association by data aggregation

Genes (2064):
AGFG1, SPOP, CEP250, IGSF3, MACF1, SGMS2, ARMC8, C18orf32, SAMD4A, MAP9, MTPAP, RAD18, MMS19, EXOSC8, SIL1, ARPC5L, RWDD3, L3HYPDH, NCAPD3, ATP2B2, DGKH, TCF20, KCNN2, PTPRA, DNAJC16,
NME4, FYB2, NACA, PRPF18, HMCN2, FHOD3, BICRA, ZNF235, NAA60, PTPRT, GJB3, PPIH, TTC8, EIF3H, CKAP2L, BSG, LARGE1, MICU2, UBE2L6, MYL12B, KIFAP3, TFAP2D, IQCJ-SCHIP1, RHOD, CTDSPL,
GRAMD1B, MTHFD1, RNF144B, KSR2, TDRD1, SRCIN1, RBM39, MAP3K2, GTF3C2, SLC30A9, CRTAC1, CEP350, HHIPL1, FRMPD1, CCDC175, ATL1, FRY, SLIT3, MFSD1, TMED5, RIPPLY2, YLPM1, JKAMP, COL22A1, CYP19A1,
RABEP2, MYOM3, DMRTB1, ZNF800, CFAP57, KY, CEP19, RIGI, FLNB, CACNA1E, LIN54, LMNB1, ARAP2, HMOX1, NUDT19, TNIP1, MED7, TLN2, TOMM20L, CSPP1, RALY, DLST, MED21, SLC7A8, ATIC,
TP53INP2, NEGR1, ROR2, DNAAF9, RSRC1, GOLPH3, DLGAP4, ABCA4, SF3B1, TXLNA, INTS14, DENND5B, HOXD1, GLB1, PDE4D, WIPF3, HSCB, ELP6, PMS1, WWC1, SSH1, EDNRB, PPIP5K1, ZFAT, COPA,
URGCP, ACAP2, ELMO1, EGFR, CRLF2, PDXDC1, SEC23A, CAST, EPHA4, GREB1, PRRG2, TPST2, DNM3, SLC25A28, NUFIP2, DNAJC24, COMP, SDC3, GPC3, MKX, F11R, VPS35L, PLEKHG2, MFSD12, GDE1,
NME7, DUSP3, SORL1, DSTN, ADRA1B, KIF18A, PRRC2B, SORD, C5orf24, POC1B, CDKN2AIP, LCN8, GPR87, OR10H3, APLP2, FRMD4B, IL17RD, RALGAPA1, MRPS27, NAGS, CDH26, SPATA4, AZIN1, PDE10A, FBXO9,
FBXO38, MYCT1, ASXL3, VPS13C, CDC23, ANKDD1B, DIAPH1, SETX, DHX37, KANK1, DGKE, MPDZ, GALNT1, ELMOD1, IGF2BP1, DOCK1, AKAP12, RPF1, JPH1, PIK3CB, IMPG2, CCDC91, FRYL, BBOF1, PLBD1,
INPP5F, TRIQK, SEC14L2, ABCA8, TNFAIP8, TOPBP1, HOPX, IKBKG, NRXN3, SACM1L, FRMD3, CHST12, CPXM2, DPYSL5, CFAP210, PLEKHM3, CFAP52, FUBP3, ANKAR, ARID5B, TBC1D22A, CENPW, PTPN14, LSAMP, ORMDL1,
TUBA1C, RGS6, LLGL2, SYNE2, MARS1, CTNND2, YEATS2, AGGF1, ARFIP1, ZFHX3, USP11, ZNF575, TBXAS1, DNAH11, ZFYVE1, SCRN3, CHCHD3, PLEKHH1, TUBG2, TWF1, SOX6, BMPER, PNMA2, SPATA13, DNAAF5,
NCOA5, PATL2, PCID2, ARHGAP15, PRR3, LSM12, HIPK3, CERS3, MCCC2, HACD3, LYPD6, ST14, ST6GALNAC5, TINAGL1, FAT4, FASTKD1, SKOR2, RMND5B, GNE, ZBTB49, TRAF3IP2, CENPC, ATF2, SOX5, ARL15,
TTC4, CD101, RIMS2, MCM9, CDH3, PAFAH2, TTBK1, MSMO1, RALGPS2, C11orf91, KCNA5, ZNF205, TEX14, TSPAN18, HMG20A, RNF125, AHCTF1, ZFP42, PLEKHG1, ALKBH2, FGF16, SAAL1, STK32C, PAH, HS2ST1,
ZC3H12B, LETM1, FNTB, CRPPA, RBM7, RPH3A, HSD17B4, RBM17, DDX4, CUBN, ZSWIM6, ULK4, LMNB2, NUBPL, ETV6, ZFC3H1, GCNT2, PLCB1, GAS7, NYX, KRT18, NFYC, TM9SF1, XPR1, ADARB2,
CDIP1, DNAH2, SNRNP48, CFAP251, BARD1, ARHGEF3, IARS1, LCA5L, RAPGEF4, MED15, CTNNA1, ANXA7, EFS, DCTD, PTPRJ, CUL4A, MAPRE2, NCEH1, SLC38A4, P3H3, RBM14, PRKCE, PI16, OSBPL9, VPS8,
RNF152, AMOTL1, TMEM17, NCOR1, FBXO7, SH3RF2, PHACTR4, EML6, G6PD, TCF7L2, AJAP1, TNIK, ERBB4, ZNF566, P2RX7, EML5, PITPNM2, DDX39B, ABHD17C, OTUD5, NUS1, ATP8A2, LRP2, DDO, EIF4E,
TIAM1, CLVS1, UBASH3B, ZFAND3, ARID1B, NRG4, ARHGAP21, BAG5, NUP42, CAMSAP2, EFCAB5, FANCL, ETS2, CRK, PELI1, ANO6, ZHX3, KCNK10, PDE3A, MAP2, ADARB1, HSPBP1, ZNF317, TJP2, HPSE2,
ERICH1, FARP1, FOXJ3, LMO7, CLPB, TBCK, USP15, CDC40, SERTAD2, FAM107B, HIPK2, ENTREP2, GRM8, CEP41, POU2F1, STK10, PHKB, CCN2, GREM2, PNRC1, COL5A2, NUDT15, GLA, UBE2J1, AFAP1,
ZNF341, DMPK, ZNF334, UNC5CL, ZC3HAV1L, CRAMP1, PLA2R1, PHAX, PDE4C, ATXN1, SLC16A14, SLC11A2, ENTPD5, FASTKD3, GRIP1, CCDC92, RTRAF, PTPRM, C2CD2L, RTN4IP1, SLC44A2, FAM151B, MACROH2A1, ZNRF3, DAAM1,
NPNT, DYNC2LI1, RACGAP1, SCN7A, POLR2G, GAB2, HDAC9, FAM163A, ALPK2, ESCO1, NDUFAF2, RPL37A, ADK, PCSK5, SDK1, SNCAIP, FKBP9, ACP7, H2BC4, ATAD2, TNRC18, FAM221A, SGMS1, NRG2, FGGY,
DPP8, ATP6V1C2, ENC1, FAT1, IQGAP2, PTPRG, TTC19, KAT6B, TUT7, AGTPBP1, DBX2, RORA, MOXD1, SHROOM3, COL19A1, PANK2, NPAS3, SQOR, PIGB, CASP7, LPAR3, ZFP64, SRSF5, DCAF10, MFSD11,
SCNN1G, AFF3, TAS1R2, SEC14L5, ADGRV1, NSUN6, BRK1, CTNND1, SMAP2, FGD3, EIPR1, PIK3C2G, IL6ST, LPCAT1, ABCA5, FBN1, RAB42, CCSER1, KCNAB1, ELAC2, ADGRL3, STK4, CEP152, ALDH7A1, FNBP4,
DOCK4, GABRB2, FLRT3, SLC3A1, EVI5, WDR44, MLLT10, GLI2, CMSS1, MAPK4, GTF2IRD1, GALNT7, CDH13, AFG3L2, MYRIP, HACD1, ING3, MORN4, LYRM4, RNF24, RYR1, OCRL, MTCH2, TM9SF4, FAM13C,
MYO1D, FAF1, STAB2, ADAMTS3, TCEANC2, KIF13A, UBAC2, PPAT, SCGN, RANBP3L, TTC33, KNSTRN, GAREM1, TAX1BP1, NUDCD3, HAPLN2, GMFB, USP53, MAP2K4, ANAPC1, TRABD2B, EIF4EBP1, ACADSB, KIF1B, EHD4,
ANK3, GK5, CA6, RPS6KB1, MRPL48, ADGRB3, MYB, CLIC4, MCPH1, LSS, NRF1, ANK2, TTC29, CRLS1, CYP2W1, ASTN2, ADAMTSL4, MMP3, PPA2, PCSK4, SWAP70, SP9, ODF2, ADHFE1, PIEZO2,
RFFL, RWDD1, UBE2O, RNF111, HOXD3, PCSK1N, SLC28A3, ATF3, CDH22, FILIP1, SLC1A3, MAGED1, MTNAP1, KAT2B, APPBP2, SPRR1A, TNS2, MAST2, MAP3K20, BMP8A, BCAS3, PDE7B, COG8, GRIN2A, SLC6A5,
SGCE, SDCCAG8, SMAD2, HIC2, CDC42SE2, SLC30A8, RYR2, GRPEL1, RNF13, SLC45A1, STAT5B, PRND, MEAF6, NDUFA5, SLC16A7, TRIM71, MTX2, ADIPOR1, ZMYM6, AAMDC, SOCS2, CDH20, MYO10, TMEM131L, ST6GALNAC3,
C6orf163, KIF24, RND3, PDGFB, PLPPR2, C14orf39, CCNF, DLGAP2, MESD, LSM11, MAPK9, GULP1, ABCA6, NEDD4L, COTL1, KLHL22, CLIP1, FBXO34, NOTCH2, ASAH1, GLCCI1, TMEM62, NUPR2, WDR25, MTO1,
XXYLT1, LHX4, TPX2, RREB1, CRYGS, APBB2, KIZ, LMO2, CNKSR1, EIF1AX, CNTNAP5, CREB3L2, RAB3B, NRIP1, ARID1A, SDC4, PTPRK, PRKAA2, RECK, CNOT9, NINJ2, FAM161B, RIOK1, CNNM2, TRAPPC5,
LMX1B, POLR3E, CAMK1D, PTPN9, FAM20A, MYNN, OARD1, GRXCR1, FZD3, CPNE9, PTTG1IP, PCNT, IL12RB2, CNIH3, ACTL6A, NR2F2, TRIM54, PIP5K1B, SFT2D2, QPCT, IKZF2, MRPL45, SLCO3A1, RAB14, ARSI,
MAP4K4, ATP8A1, CSNK1A1, IL31RA, SLC15A5, ARHGAP22, SNAP29, ATN1, MTHFD2, ACBD6, RRAS2, KCNMA1, BBS9, INPP1, PCGF5, ATP10B, HROB, UBE3D, TNPO1, MAMDC2, ESR2, SBF1, GALNTL6, SH3BGRL2, CDYL,
MAP4K5, PRDM2, MPHOSPH8, CASP8, NXN, SIAH2, WDR76, CACNA1C, LNX2, MAML1, FNBP1, COL15A1, SUGCT, MEMO1, NUP107, SPOCK1, FBN2, REEP1, FANK1, ETV5, PKM, NPFFR1, LRRC14, DYNC1I2, TRMO,
DPYSL2, FMN1, RBMS3, HSF2BP, DROSHA, TACC1, PRTG, NLRP9, PIEZO1, PFKFB2, ATP6V0A2, DCAF12, ATP8B4, CLSTN2, NAPG, NAV2, AMPH, SEMA5A, RNF181, NR3C2, ITGB6, LCMT1, FKBP5, ZBTB38, GSE1,
DNAJC8, PDIK1L, AK8, FGF20, TSGA10, SNAPC1, KNTC1, RARB, TDRD3, USP29, WNT16, MEIS2, EBF1, PLEKHA2, CCDC117, TP53, ATG14, EYA1, TEX36, DLEU2, FOXN3, AK7, PI4K2B, CSTPP1, SPG11,
SNAPC3, SIK3, ZNF366, UBASH3A, STARD5, MSX2, PCCB, TAF3, NR5A2, GARRE1, NDE1, BAHCC1, MATR3, DRC8, ADAMTS12, CAPN11, GOT1, GLE1, IGF2BP3, LAMA3, TADA2A, SHISA6, CHRM3, RUSC2, ISM1,
HACE1, TRPM4, FBXW10, ZNF639, TTC28, MLST8, PCSK2, TTC23, LYST, SPTLC1, RAVER2, ARRDC3, ATG10, ANKS1B, HS3ST1, ANKRD55, TMEM70, G3BP2, UBR5, CHAF1B, BCKDHB, CASQ2, DNMBP, ABL1, TYW3,
LPP, ATAD5, DOT1L, GLS2, HYCC1, BHLHE41, TCFL5, KIF5C, AVEN, OPRD1, RNF187, SECISBP2, CFAP20, SLC5A11, CFAP95, SORCS2, ABCB9, CADPS, DENND1A, FCHO2, TSPAN3, RALGPS1, UGGT2, RBM25, INTS4,
DHX40, NBN, TIMM8B, MOV10L1, CTR9, SRP9, CRKL, TRPC5, BMP1, PDZRN4, HUS1, ZNRF1, ACACA, FSTL1, NSF, S100A11, RETREG1, CHN1, ZNF473, L2HGDH, EIF4H, MCMBP, AP2B1, CDK14, FRAS1,
MRTFA, RIF1, ALG14, TENT2, EIF3B, NVL, STARD13, UCK2, ITGA1, HP1BP3, PPIL1, PI4KA, APBA1, LHX5, OTX2-AS1, NSMCE1, EMB, F5, CLPSL2, TMX4, ZRSR2, GLRX, JAZF1, CREBRF, PDE8A,
SLC25A3, JAK1, PRAG1, HTRA1, PLCL2, RUFY3, NIPSNAP3B, PFDN2, NME6, TRIM27, VCP, NOS1, SPTBN4, ZNF787, EFCAB6, ZFP1, DIRAS2, S100A6, NDFIP1, CYRIB, ADGRL2, WNT5B, NT5DC3, PPP1R12B, TGM5,
DDX19B, RNF44, OPCML, STRAP, MDM4, MGAT5, CACNG8, PTBP3, GCNT1, CCDC66, PIGU, MBNL2, NFXL1, RAMAC, ANLN, SLC12A5, RCSD1, SLC22A5, CXCL1, ARPP21, CASR, CDKAL1, MINPP1, USP37, ACTR2,
BLVRB, KBTBD11, PTPN13, MMP10, GLG1, OASL, SFPQ, DPT, ZNF652, ERI3, PRDM13, FLYWCH1, PSMB7, RCC1, PALLD, ELAVL2, RUNX1, TMEFF1, TNS3, TTC7A, KIRREL3, PALM2AKAP2, SH3BP1, NUCB2, ZMYND11,
TOX, SFMBT2, PLEKHA5, FAM110B, IRAK2, IFNAR1, IQUB, SMAD5, PIANP, SLC6A6, ASCC2, BAZ2B, GRSF1, CACNA2D3, NUP93, PGM2, STON2, P3H1, PLA1A, PALM3, UBAP1L, CD247, NT5C2, SLC35D1, STK24,
AGAP1, C8orf33, TECTA, BMERB1, SENP7, WRNIP1, FBXL13, CCSAP, HNF1B, IRF2, URI1, CHRAC1, FERMT2, LRBA, GALNT14, GPX4, PSMD14, CDK7, SLC68A1, SCYL3, DIP2C, APPL1, RNASE10, SEC24C, PIK3R1,
TMEM260, SEC22A, NPAS1, PARVB, MIGA1, RPL17, DPY19L1, LAMA1, SMOC2, PBX1, SECISBP2L, ANKRD33B, HMGXB3, GATA4, CPZ, ABTB3, SGSM3, SMAP1, OTX1, MAPKAPK3, TMEM65, CTNNA3, RABGAP1L, ACSL3, AP4S1,
PDE4B, AMOTL2, GPATCH2L, TASP1, SBK1, ARHGAP39, TMEM98, LRGUK, PLXNA2, SLC2A12, TMEM60, LPGAT1, KCMF1, B3GALNT1, GUCD1, RIOX2, KIDINS220, SEZ6L, DCBLD2, PPFIBP1, CDH2, C5AR2, MAMLD1, CYB5A, PPP1R36,
PDSS2, DAPL1, ABCC9, TMEM38B, ZNF706, TMED2, RNFT2, PPP1R1C, LRMDA, CTTNBP2NL, LONP2, CCDC88A, CHMP3, FAM234B, AIFM2, RTF1, SGK1, NXPH1, TRIM37, SARAF, AADACL3, ZNFX1, PM20D2, PDZD2, PRDM1,
EXOC6B, BABAM2, PHF7, DNMT1, SEZ6, CFI, MRPL49, NOS1AP, NRP2, NEK5, SNAI2, PADI6, ITPR2, FABP12, RASSF3, ZMYND8, EPB41L2, RNF14, RAP1GAP2, NDUFC1, HSPA4, TRIM2, CERS6, SYDE2, AP1S3,
ELAPOR1, SLC35C1, CMTR1, STC1, MAPT, ABLIM2, CCT5, AGRN, HK1, UST, GPRASP3, SLC44A5, C17orf58, SRBD1, ENSA, ANO1, FAT3, TXNRD1, RAB8A, GLIS3, FBXO36, COA4, PDCD6, MLC1, ANKRD26,
LAMA4, TRAF3IP3, PCSK6, PAK5, MAGI1, FGFR4, PLD3, CR1L, PCNP, GLT8D2, CDH23, FAM178B, PLXNA4, ATG16L1, CDKL4, UPF1, DAB2, GPC6, WDR64, UPP2, ETL4, SLC12A8, MCU, CACNA1D, NDUFA10,
PRKAR2B, MTA2, TMEM41A, CARD11, TBCA, SNX4, CAPN7, TRIM9, HDGFL2, ATXN7L3B, PHLDA2, ERP29, SLC2A13, KIF14, HCN1, WHAMM, SRC, TFAP2E, CEP128, LRRC1, THEM6, FARS2, BIRC6, PARP1, INTU,
SEL1L, SRSF1, SHISA9, TTLL5, UEVLD, MSH4, TMEM253, PIK3C3, ULK2, HCRTR2, ACAN, MACROH2A2, UBE2G2, AGPAT5, PTPRO, SLC38A12, COMMD1, FAM133B, LRP1B, TEDC2, SRRM4, TCF4, ZNF784, DSTYK, INSL5,
BEND7, POU2AF1, CLCA2, ATP5MC3, SLC38A9, RASGRF1, RBFA, MIB2, PRSS36, TNS4, RALGAPB, APC, ZCCHC9, RBMS1, KCNK12, TMEM132D, RAB19, ST7, STRN, OPA1, MYH14, EPS15, AUTS2, STRA6, CRLF3,
FMNL2, UBXN2A, UNKL, CNOT2, SH3PXD2B, EXPH5, KHDRBS1, HINT1, CFAP43, GCA, CEMIP, CD320, FGD4, TEAD4, INPP4A, HSDL2, CDK19, DNAH17, MXI1, FAM78B, UPF3B, GRM3, FANCC, CHAT, ERG,
ALKBH3, BCAR3, EBF3, VMP1, UNCX, COQ5, FBXL20, ANKRD40, CASTOR2, MSANTD3, VCPKMT, EDEM2, ITFG1, CHST11, NCKAP5, RADIL, SNX8, KIF16B, C8B, HIP1, NUP155, LAPTM4B, DCLK1, L1TD1, STIM1,
IGF2R, EPB41L1, COMMD7, COL4A3, FUCA1, CCDC138, ADCY10, MEGF11, CDNF, WDR91, ABCA3, GOLGA7, RABIF, ZNF865, KIAA0753, FAM151A, CADM1, MARK1, TRAM2, ZSCAN12, OSBP, RAPGEF2, SERINC3, ABTB2, GRIN3A,
ZC2HC1A, ACSL5, NCOA3, CUL5, LGR6, LEPR, TFCP2L1, CLYBL, UPF3A, ISG20L2, ELF2, CDC16, ADGB, TCAIM, AFG1L, AFAP1L1, ZNF451, GAS1, MOB3B, CLRN2, INSR, COLEC11, PPIC, EHD1, STRADA,
FRMD4A, PRKN, DPPA4, UBE2E2, HELQ, DHFR, SCML4, ASIC2, DNM1L, NKX2-2-AS1, HOXB9, COQ3, ASNSD1, ZBTB16, RBM45, FBXO24, UBE2K, AK5, SACS, MROH8, BLTP2, IFT140, TRIM59, DAB1, CGN,
TYW5, COL4A4, BICDL2, IGSF21, UPF2, STRA8, TEC, CBLIF, ACBD5, NSMCE2, PTCH1, C12orf43, DNAAF10, TCP11L1, PDE4DIP, HLA-DMA, CELF2, LHFPL6, PROM1, STIM2, THSD4, PHLDB3, SNTB1, FTO, ESRRG,
WDR47, SUFU, DDAH1, EXOC4, SYN3, CIMIP6, PPP2R5C, TAF5, ARHGAP24, CACNA1A, PNPLA1, NOL4L, OSCP1, SLC41A2, ARHGEF10L, PHACTR2, CNOT11, IP6K1, ADSS2, SSBP2, CEP89, PECAM1, DTNA, TMEM163, COBLL1,
EXO5, LYN, BAZ2A, ACAD9, PPM1D, MED12, MNAT1, ITGA6, DCUN1D4, SPAG9, YARS2, RUNX2, COL23A1, LDB1, MORC3, PLEKHA7, CLNK, SPTAN1, CDK17, LETM2, BLNK, PLPBP, CCDC15, TMEM59, SYS1,
BBS2, CYB5R4, KMT5B, MRPL22, PCDH15, CCDC69, CALHM1, DOCK5, TMCC3, C2CD5, SLMAP, BMAL2, FAM193A, KCTD1, DYNLT1, SS18L1, GNB2, TWSG1, BICC1, SPOUT1, CREBL2, OSBPL10, GATC, FGFR2, FOXM1,
SH3RF3, SLCO2B1, SPTBN1, OCA2, EPAS1, DNAH6, SPATS2, FLVCR2, KDM2A, FBXL12, PDK4, XPOT, AKAP6, IPO11, DENND4C, RPN1, DCUN1D2, CTBP2, RERE, DLGAP1, GPR45, MAN1C1, PDZRN3, ATP10D, SPEN,
ADCY2, STRIP2, CCND3, HS6ST3, PLCB4, TSHZ1, TENM2, EIF4B, JAK2, CHD9, SIPA1L3, D2HGDH, FJX1, HMGN3, UBR3, MAP3K9, CDK15, RBPMS, CTSK, PRKCB, CDK5RAP2, MAST4, HYDIN, RFWD3, DCAF7,
ACTN1, DRC2, ARIH2, DNAAF2, SLC35F1, ZSWIM7, CCL11, VEPH1, CEP295NL, PHLPP1, APLF, SNX30, GMDS, WASF1, TRANK1, NTM, NIT2, PRICKLE1, PPP4R1, LIMCH1, FOXP1, PRSS48, SPMIP7, CASS4, SYT14,
CHSY3, OAS2, CABIN1, PLAGL1, C1orf21, PPEF2, ADGRF5, ZNF704, CLMP, SNX29, SCYL2, BCL7C, LENG1, LRRC43, MICU1, CDK20, CNOT1, CFAP20DC, CUTC, NUMB, IER3IP1, UVRAG, ADAM12, GATAD2A, DNAL1,
SP1, STT3B, PAIP1, FNDC3B, L3MBTL4, FPGS, TBL1XR1, RFTN1, NFS1, SIPA1L2, GPAM, PDE11A, GAS2L3, IDH2, IGFBP5, PADI1, PLEKHH2, SYT4, GNG7, CDKN2A, MAGI3, ADAMTS18, KL, PDE7A, WRAP73,
PCCA, MYBPC2, MDC1, CCDC30, FGF9, DIXDC1, HDGF, NEK1, ABL2, DOK7, GRIA3, SMCHD1, UXS1, PSTPIP1, STAT4, ADNP, YWHAB, TMEM145, ART3, C2orf76, C11orf16, TSPAN15, TTC21B, NDUFA6, SH3PXD2A,
SMARCA2, EXT2, MRAS, GCLC, MYADM, PARP4, TEAD1, MMAA, SH3D19, JMJD4, CDCA7, MTDH, INO80, EIF4G3, CIRSR, SRPK2, MYH9, ZNF48, POU6F2, E2F7, GRIN1, SLC24A3, RPS6KA5, LRCH1, KCNA6,
COG5, DIP2B, CLDN12, CCDC3, BRINP3, ERBB2, ID2, NUP85, TRRAP, NMNAT3, TOGARAM1, ZCCHC7, SYT17, ATXN7L1, TMEM255A, PEBP4, ARHGAP26, TTI1, ATP5F1A, TSHZ2, FKBP2, SEC61A2, SOX7, TBC1D31, LOC102723903,
ADGRG6, ATRNL1, PPARA, OIT3, RASGRF2, RBM20, MYOM1, PANK3, NR1H4, GDF6, AHNAK, ETNPPL, DOK5, STARD8, USP31, UBE4B, HADH, COX14, JAM2, GNPDA2, VPS25, CPS1, MZT2A, DNAJC5B, LRRC8D,
NOP58, MAP2K6, MMP17, RNF10, DBR1, LGMN, KCNIP1, RAPGEF1, PRC1, PPM1E, RELA, CFAP70, SAE1, TRPM1, MED27, FHOD1, SLC25A12, ZCCHC3, WDR11, SPPL2A, CTNNAL1, MICALL1, RPS9, MAPK1IP1L, HDAC3,
CDKL3, ITPR1, ZSCAN29, PANX3, PKP4, CDH4, PLK4, ADD3, TMEM108, AJUBA, EIF3J, ISX, KLHL29, MKRN1, ANKRD44, PKN2, PSPH, ARG1, TBC1D4, JUNB, CHST3, BZW2, CHD2, EPN2, TIGAR,
PCDH8, PKHD1, RAF1, ARHGEF28, RASA2, FREM2, NTF4, POR, CDIN1, MICAL3, LRCH3, NAV3, MIA2, XPO6, YIF1B, COG3, IRF2BPL, DOP1A, MYCBP2, SIGIRR, CEP20, C9orf85, PPFIA2, RBFOX2, TMEM132B,
YWHAE, SIRT4, PLA2G7, ZNF282, MIDEAS, MARK3, WASL, ALG6, ACACB, FZD8, KLHDC10, GORASP2, GPSM2, MACROD2, HDAC8, UBTD2, PLD1, ARHGAP44, TM9SF2, TNN, USP7, PKNOX1, ABCC2, FLT1, PRKD1,
PARD3B, CLIP4, RLBP1, IFT43, XPO5, INSM2, TUBGCP3, UBALD1, COL13A1, SEPHS1, ZBBX, AK2, ME2, USP22, NKTR, PADI3, DTD1, ZSWIM9, BCL2L1, TMEM128, CALD1, ANKRD10, KAT14, GOLGA3, WDR72,
STIL, NFIC, CHD6, AGFG2, SPIDR, SESTD1, PTK2, NF2, SLC23A2, FBXO4, DOCK9, MSRB3, SPART, ZNF536, GAPDHS, MYO16, SHMT1, WIPF2, MLF2, KIAA0586, TOX3, CA11, KHDC4, NARS1, ESRRB,
GRIN2B, PACSIN2, GPR157, VGLL4, SLC25A13, SHLD1, USP38, HTRA3, RAB31, ATP6V0A4, CCDC60, MAPK14, CHST8, MTAP, GLS, HTR3A, RTN2, SHC3, DLL4, CYRIA, BTAF1, FEZ2, RAB5IF, CEP72, YPEL2,
CACNA2D1, CRTC3, PITPNB, JARID2, MAP2K1, PRSS16, MSANTD4, CHGB, ZIC2, PDLIM1, SH3GL3, EXOC5, CACNB4, HIRA, DEPTOR, CDCA4, RELCH, LRRC20, RAI14, ECT2, ARSB, BEND3, LDLRAD4, ZNF226, MYO1E,
INO80D, SEC62, MAN2A1, UBA52, TMED10, TPRG1, CAMTA1, ARRDC1, SKAP1, RBFOX1, TGFBR3, USP46, MAML3, SREBF2, KLKB1, DNAAF1, PPP2R5A, LRIG1, ABCB8, MRPS35, SMARCA4, RTN1, PCDH10, ITGB4, CDC27,
FIG4, TTLL1, CEP112, MBP, AOPEP, DRG1, TRAF3, STOX1, NWD2, ARHGEF17, RBSN, RANBP17, DDX5, OPN5, CYP7A1, RAB7A, XKR4, MYO3B, PAG1, RUBCN, UBE2G1, CHTF8, AGL, CIP2A, TRMT10A,
MROH9, NLK, PACRG, CARF, PRKCI, NDUFB7, BRD3, TBC1D14, TMTC3, SGCD, DYSF, ACTR1A, TMEM71, KREMEN1, GCOM1, AICDA, EIF4EBP2, CCNG2, CACHD1, WDR7, SMARCAD1, ITGA9, CEPT1, SUSD5, ENOX1,
H3-3B, SEMA6D, CPED1, TPO, SPG7, FXR2, SYVN1, KPNB1, INTS3, KIAA1328, CSGALNACT1, CISD2, CEP164, EDEM1, NMT2, KLHL24, SYT12, SPRED2, PEPD, EPB41L3, PAN3, MTRFR, SLC25A16, NSUN4, SERTAD4,
BOK, RAB39A, PPARGC1B, PPT1, EXOC2, NEMP2, TANC1, BMAL1, ATG4C, NEUROG2, YARS1, WBP1L, FRMD5, FAM135B
